# molybdopterin synthase complex

Organism: Mus musculus
Source: Gene Ontology annotations
Aspect: cellular component
Evidence codes: IEA electronic annotation; ISO sequence orthology; ISS sequence or structural similarity

A heterotetrameric protein complex that catalyses sulfur transfer from the sulfur carrier subunit of molybdopterin synthase to precursor Z to synthesize molybdopterin as part of molybdopterin cofactor (Moco) biosynthesis. In E. coli the subunits are MoaE and MoaD; in human, MOCS2B and MOCS2A. Moco biosynthesis and its constituent molecules are evolutionarily conserved.

Genes annotated directly (1):
- Mocs2 (molybdenum cofactor synthesis 2): part of, IEA; ISS; ISO

Identifier: GO:1990140
Synonyms: molybdopterin converting factor complex; MPT synthase complex
Parent terms: is a sulfurtransferase complex
